Organism: Homo sapiens
Source: ChEA3 tissue library, osteoblast
Content: genes co-expressed with the factor in samples of this tissue

Co-expressed genes (300):
CCNG1 TAF8 MED28 NEK4 PPM1D COQ8A RAD1 MDM2 NOA1 CYB5R5 TYSND1 FBXO22 H1-2 CEP43 ZNRF2 GPR162 TRMT44 CARINH MOB1A USP33 INMT PRMT7 GBP4 CASP10 RP11-111M22.2
ZNF483 GSTO2 PXMP4 H3C15 H3C14 DTNB H4C14 RPS6KL1 H2BC12L SUZ12P1 GOLGA2P5 NUDT6 AUH HYKK PARD3 AVPI1 KIAA1958 ANKLE1 USP54 H2AC11 ARL17B PRODH HINFP ACAP1 APOBEC3G
ZNF273 C12orf76 HSPA4L RAB26 ZNF445 N4BP2L1 PANK2 ATPAF1 PLEKHG6 TMEM40 ZNF19 PATL2 ZNF385C LRTOMT PHLDB3 XPNPEP3 AGBL5 NPHP1 RSRC1 H2BC5 APOL4 RP3-449O17.1 CFAP251 SEPTIN1 GALM
ZNF506 USP49 RP11-8L18.2 MTERF4 PLSCR2 SPATA6L SLC28A2 STARD9 ZNF774 H2AC8 SMU1 GLRX5 DDB2 RGS9 TRIM69 ZNF620 IBA57 EIF3E CEP70 ST13 SLC71A3P ASPA SACK1A DUSP28 ACSM3
CFAP69 TEX9 ZBTB25 GALK2 TOM1L1 H2BC6 BEST3 MRPS30 ZNF519 NRSN1 CCDC122 CD6 PPP5D1P SERPINB9 MYO15A CSTPP1 RP11-705C15.2 DLEU1 FNTA GUSBP2 RPS6KA5 GSDMD IGBP1 DTWD1 ACACB
ZNF8 H2BC11 CLNS1A ZNF891 DDX60 KCNB1 CAPS2 MYO1F H2BC8 PEX5 AIG1 KAT7 TMEM170A STK33 MIMS2 PCCA TMPRSS4 CCDC30 SRGAP3 H2BC17 AGO1 FOXO4 AP002962.1 ABCC6 ZNF331
TPH2 MEGF11 GPALPP1 MDM4 H2BC7 UBE2D3 C10orf67 TBC1D31 NBPF19 SLC3A1 EPPIN AK9 FER1L5 PARP14 FDXR ZNF277 SFT2D2 CCDC125 RP11-452D2.2 C2orf81 CTSH BCAS3 ZNF619 CIAO1 EIF4B
MED9 FUZ SLC24A2 BKGD CSMD3 ABHD1 ZNF70 ABCC9 ZNF250 OLA1P3 ODAD1 PM20D2 ACSM2B RP11-386I23.1 ZNF37BP PMPCB NDRG2 TMEM116 CHEK2 WDR73 ZNF383 EYS MYLK3 ZNF675 NDUFB9P1
SLC16A10 PTGR2 NOPCHAP1 TPGS1 MRE11 DHRS2 ERBB3 OSGEP LINC02210 FANCL BRD8 SLU7 NUDT3 MCF2L2 RPUSD4 CRBN H3C10 CTC1 ABHD8 GFOD2 ZSWIM1 EFCAB12 CTC-479C5.12 KLRD1 FBXO15
ACTR3C RP11-1023L17.2 C4BPB RP11-124L9.2 MPV17L LYPD5 PLAC8 ABCA10 DSG3 TOGARAM2 TRAPPC2 EFHC1 AP4S1 PCDH11X NXNL2 AC011242.5 ZNF429 ZNF431 NCMAP SLFN12L RFX5 SP100 LAMC3 MTARC1 RNFT2
P2RX7 ACSF2 DIPK2B EML6 METTL8 PACRGL UGT1A1 KCNJ11 RFFL NTPCR SCN5A SLC15A3 SLC22A25 CYP4F3 POU5F1B ALDH6A1 WTIP RGPD5 ZNF169 EFCAB5 PLEKHA5 RP11-849H4.2 GIMAP2 PRRG4 LETMD1
PRTG TFAP4 PGPEP1 PDE6A SERPINB1 TYW5 ATXN3 ACSL5 CTD-2017C7.3 ANKRD36BP2 FGF13 ERVW-1 ZNF546 AMN1 B2M KLHL22 GNB5 ORC4 NFKBIL1 CMSS1 SLC35E3 ZNF26 SCAI AKR1B15 ADAM32

Transcription factor: TFDP2 (transcription factor Dp-2)
